Organism: Homo sapiens
Source: Harmonizome dataset Pathway Commons Protein-Protein Interactions
Set type: interacting protein
Association: protein-protein associations from low-throughput or high-throughput protein-protein interaction data
Measurement: association by data aggregation

Genes (18):
MUC7, MUC4, MUC12, MUC3A, MUC17, MUC6, MUC13, MUCL1, MUC5AC, MUC21, MUC5B, MUC3B, MUC2, MUC1, MUC19, MUC20, MUC16, MUC15

Gene set: GALNTL6
polypeptide N-acetylgalactosaminyltransferase-like 6.  (NCBI Entrez Gene Database, 442117)
Link: http://www.ncbi.nlm.nih.gov/gene/442117
